GO term: CSL-Notch-Mastermind transcription factor complex
Species: Bos taurus
Database: Gene Ontology annotations
Description: A DNA-binding transcription factor complex consisting of CSL and mastermind proteins in complex with the cleaved, intracellular domain of Notch. It is required for both repression and activation of Notch target genes.
Identifier: GO:1990433
Synonyms: CSL-NotchIC-MASTERMIND complex
Parent terms: is a RNA polymerase II transcription regulator complex
Aspect: cellular component
Evidence codes: IEA electronic annotation

Genes annotated directly (2):
- MAML1 (mastermind like transcriptional coactivator 1): part of, IEA
- NOTCH1 (notch receptor 1): part of, IEA
